microRNA set: vesicle coating (GO:0006901)
Species: Homo sapiens
Database: miEAA, GO Annotations indirect mature

microRNAs (244):
hsa-let-7a-5p hsa-let-7b-5p hsa-let-7c-5p hsa-let-7d-5p hsa-let-7e-5p hsa-let-7f-5p hsa-let-7g-5p hsa-let-7i-5p hsa-miR-1-3p hsa-miR-106a-5p hsa-miR-106b-5p hsa-miR-1200 hsa-miR-1206 hsa-miR-1224-5p hsa-miR-1227-3p hsa-miR-1233-5p hsa-miR-1249-5p hsa-miR-1252-5p hsa-miR-125b-2-3p hsa-miR-1273h-5p hsa-miR-1285-3p hsa-miR-1288-5p hsa-miR-1294 hsa-miR-1295a hsa-miR-130b-5p
hsa-miR-1321 hsa-miR-138-2-3p hsa-miR-141-3p hsa-miR-142-5p hsa-miR-149-3p hsa-miR-150-5p hsa-miR-153-5p hsa-miR-15a-3p hsa-miR-15b-5p hsa-miR-17-5p hsa-miR-1827 hsa-miR-186-5p hsa-miR-18a-3p hsa-miR-18a-5p hsa-miR-1910-3p hsa-miR-192-5p hsa-miR-193b-3p hsa-miR-196a-3p hsa-miR-196a-5p hsa-miR-197-3p hsa-miR-200a-3p hsa-miR-202-3p hsa-miR-208a-5p hsa-miR-208b-5p hsa-miR-20a-5p
hsa-miR-20b-5p hsa-miR-21-5p hsa-miR-2116-3p hsa-miR-217-5p hsa-miR-218-5p hsa-miR-221-5p hsa-miR-25-3p hsa-miR-25-5p hsa-miR-26b-5p hsa-miR-27b-3p hsa-miR-30b-3p hsa-miR-30c-1-3p hsa-miR-30c-2-3p hsa-miR-30e-5p hsa-miR-3120-5p hsa-miR-3122 hsa-miR-3126-5p hsa-miR-3128 hsa-miR-3148 hsa-miR-3153 hsa-miR-3183 hsa-miR-3187-5p hsa-miR-3192-5p hsa-miR-330-5p hsa-miR-335-3p
hsa-miR-340-5p hsa-miR-342-3p hsa-miR-3609 hsa-miR-3612 hsa-miR-3613-3p hsa-miR-3672 hsa-miR-3689a-3p hsa-miR-3689b-3p hsa-miR-3689c hsa-miR-377-3p hsa-miR-377-5p hsa-miR-378a-5p hsa-miR-383-3p hsa-miR-3913-5p hsa-miR-3921 hsa-miR-3926 hsa-miR-3929 hsa-miR-3977 hsa-miR-4252 hsa-miR-4278 hsa-miR-4279 hsa-miR-4316 hsa-miR-432-5p hsa-miR-4324 hsa-miR-4433a-3p
hsa-miR-4443 hsa-miR-4457 hsa-miR-4458 hsa-miR-4468 hsa-miR-4478 hsa-miR-4482-3p hsa-miR-4500 hsa-miR-450a-1-3p hsa-miR-4510 hsa-miR-4514 hsa-miR-4533 hsa-miR-455-3p hsa-miR-4649-3p hsa-miR-4653-5p hsa-miR-4659a-3p hsa-miR-4659b-3p hsa-miR-4682 hsa-miR-4685-5p hsa-miR-4691-3p hsa-miR-4692 hsa-miR-4693-5p hsa-miR-4698 hsa-miR-4713-5p hsa-miR-4716-3p hsa-miR-4717-5p
hsa-miR-4722-5p hsa-miR-4723-3p hsa-miR-4723-5p hsa-miR-4728-5p hsa-miR-4739 hsa-miR-4753-3p hsa-miR-4756-5p hsa-miR-4762-5p hsa-miR-4768-3p hsa-miR-4793-3p hsa-miR-4796-3p hsa-miR-4797-5p hsa-miR-485-5p hsa-miR-5003-5p hsa-miR-503-5p hsa-miR-508-5p hsa-miR-5088-5p hsa-miR-513b-5p hsa-miR-5189-5p hsa-miR-519d-3p hsa-miR-526b-3p hsa-miR-532-3p hsa-miR-532-5p hsa-miR-542-3p hsa-miR-544b
hsa-miR-548ah-5p hsa-miR-5584-5p hsa-miR-5586-3p hsa-miR-5590-3p hsa-miR-5696 hsa-miR-5698 hsa-miR-5704 hsa-miR-579-3p hsa-miR-583 hsa-miR-596 hsa-miR-603 hsa-miR-6078 hsa-miR-6086 hsa-miR-6089 hsa-miR-612 hsa-miR-6127 hsa-miR-6129 hsa-miR-6130 hsa-miR-6133 hsa-miR-6134 hsa-miR-615-3p hsa-miR-6499-3p hsa-miR-650 hsa-miR-6507-5p hsa-miR-651-3p
hsa-miR-6511a-5p hsa-miR-6512-3p hsa-miR-6513-5p hsa-miR-6515-5p hsa-miR-6516-5p hsa-miR-658 hsa-miR-661 hsa-miR-664b-3p hsa-miR-665 hsa-miR-6720-5p hsa-miR-6732-5p hsa-miR-6733-5p hsa-miR-6739-5p hsa-miR-6769a-5p hsa-miR-6769b-3p hsa-miR-6769b-5p hsa-miR-6779-5p hsa-miR-6780a-5p hsa-miR-6785-5p hsa-miR-6788-5p hsa-miR-6794-5p hsa-miR-6797-5p hsa-miR-6799-5p hsa-miR-6805-5p hsa-miR-6807-5p
hsa-miR-6808-5p hsa-miR-6825-5p hsa-miR-6834-5p hsa-miR-6837-5p hsa-miR-6840-3p hsa-miR-6844 hsa-miR-6847-3p hsa-miR-6849-3p hsa-miR-6853-3p hsa-miR-6860 hsa-miR-6864-3p hsa-miR-6870-5p hsa-miR-6873-5p hsa-miR-6875-3p hsa-miR-6875-5p hsa-miR-6883-5p hsa-miR-6884-3p hsa-miR-6884-5p hsa-miR-6889-3p hsa-miR-6893-5p hsa-miR-7106-5p hsa-miR-7111-3p hsa-miR-7111-5p hsa-miR-7159-3p hsa-miR-7160-5p
hsa-miR-7162-3p hsa-miR-759 hsa-miR-760 hsa-miR-766-3p hsa-miR-769-5p hsa-miR-7703 hsa-miR-7854-3p hsa-miR-7977 hsa-miR-8063 hsa-miR-8073 hsa-miR-8485 hsa-miR-873-3p hsa-miR-887-5p hsa-miR-890 hsa-miR-92a-3p hsa-miR-93-5p hsa-miR-939-3p hsa-miR-940 hsa-miR-98-5p
